microRNA set: RTCA
Species: Homo sapiens
Database: miEAA, miRTarBase mature

microRNAs (9):
hsa-miR-98-5p, hsa-miR-615-3p, hsa-let-7b-5p, hsa-miR-7112-5p, hsa-miR-106a-5p, hsa-miR-17-5p, hsa-miR-1288-5p, hsa-miR-6089, hsa-miR-1255b-2-3p
